Organism: Caenorhabditis elegans
Source: Gene Ontology annotations
Aspect: biological process
Evidence codes: IBA biological aspect of ancestor; IEA electronic annotation

Genes annotated directly (3):
- F25H9.7 (Succinate dehydrogenase assembly factor 3): involved in, IEA; IBA
- W02D3.12: involved in, IBA
- Y57A10A.29: involved in, IBA

GO term: mitochondrial respiratory chain complex II assembly
The aggregation, arrangement and bonding together of a set of components to form respiratory chain complex II, in the mitochondrial inner membrane.
Identifier: GO:0034553
Parent terms: is a mitochondrial respiratory chain complex assembly; is a respiratory chain complex II assembly
